Organism: Rattus norvegicus
Source: miEAA, miRWalk GO mature

microRNAs (4):
- rno-miR-1-3p
- rno-miR-30e-5p
- rno-miR-30a-5p
- rno-miR-292-5p

microRNA set: GO0005544 calcium dependent phospholipid binding
